GO term: new growing cell tip
Species: Schizosaccharomyces pombe
Database: Gene Ontology annotations
Description: A cell tip that was newly formed at the last cell division, and that has started to grow after the cell has activated bipolar cell growth (i.e. in which new end take-off, NETO, has taken place). New end take-off is when monopolar cells initiate bipolar growth.
Identifier: GO:0035841
Synonyms: new cell tip after activation of bipolar cell growth; post-NETO new cell end; post-NETO new cell tip; post-new end take-off new cell tip
Parent terms: is a growing cell tip
Aspect: cellular component
Evidence codes: IDA direct assay

Genes annotated directly (8):
- ags1 (cell wall alpha-1,3-glucan synthase Ags1): is active in, IDA PMID:22891259
- gas1 (1,3-beta-glucanosyltransferase Gas1): is active in, IDA PMID:21124977
- end4 (clathrin adaptor End4): is active in, IDA (existence overlaps mitotic G2 phase) PMID:15827087
- rho2 (Rho family GTPase Rho2): is active in, IDA PMID:9405296
- knk1 (AAA family ATPase): is active in, IDA PMID:25422470
- bgs4 (cell wall and secondary septum 1,6 branched 1,3-beta-glucan synthase catalytic subunit Bgs4): is active in, IDA PMID:24165938
- kin1 (MARK/PAR-1 kinase Kin1): is active in, IDA PMID:14596912
- cam1 (calmodulin): is active in, IDA PMID:9264467
